Experiment (factor, cell type, genome): TEAD4 H1HESC HG19
Species: Homo sapiens
Database: ChEA3, ENCODE ChIP-seq library
Content: genes bound by the factor in one ENCODE ChIP-seq experiment

Putative targets (1608):
AAGAB, AANAT, AASS, ABCA17P, ABHD10, ABI2, ABLIM3, ABRAXAS2, ABT1, ACAD9, ACBD5, ACCS, ACD, ACOX3, ACP1, ACP2, ACSS3, ACTA1, ADAM17, ADAT2, ADGRG3, ADH5, ADHFE1, ADSL, AFF1,
AFG2A, AGGF1, AGPS, AHCYL1, AIMP2, AIP, AK1, AK5, AKR1B1, AKR7A2, ALCAM, ALDH2, ALDH7A1, ALG10B, ALKBH2, ALKBH8, ALX4, AMACR, AMD1, ANAPC10, ANAPC13, ANAPC16, ANAPC2, ANKHD1, ANKHD1-EIF4EBP3,
ANKRD1, ANKRD12, ANKRD37, ANKRD46, ANKS3, ANKZF1, ANO8, ANXA6, AP1S1, AP2M1, APBA3, APBB2, APEH, APH1A, APOL2, APPBP2, APRT, AQR, ARAF, ARFIP2, ARFRP1, ARG2, ARIH1, ARL1, ARL15,
ARL8B, ARNT, ARV1, ASAP1, ASB6, ASF1A, ASXL1, ATAD2B, ATAD3B, ATF1, ATF4, ATF7IP2, ATG12, ATG13, ATG4C, ATG7, ATL2, ATL3, ATP5F1D, ATP5MK, ATP6V1B2, ATP6V1F, ATP6V1H, ATPAF1, ATR,
AUP1, B2M, B4GALNT1, BACH2, BBS1, BCAS4, BCAT2, BCKDHB, BCL6, BCL9, BLTP2, BMP2K, BMS1, BMS1P1, BMS1P4, BOLA1, BPNT1, BRCA2, BRIP1, BRK1, BRMS1, BSCL2, BSG, BTG3, BUD31,
BYSL, C1D, C1QTNF6, C2CD5, CA5B, CAB39L, CALB1, CALCRL, CALM1, CALM2, CALU, CAMKMT, CAMLG, CAPN5, CASZ1, CATSPER4, CCAR2, CCDC102B, CCDC122, CCDC13, CCDC138, CCDC142, CCDC150, CCDC152, CCDC159,
CCDC169, CCDC169-SOHLH2, CCDC191, CCDC43, CCDC60, CCDC83, CCDC88A, CCDC90B, CCNB1, CCNK, CCP110, CCT2, CCT4, CCT6A, CCT6A3P, CCT7, CD274, CD59, CDC16, CDC42SE1, CDC73, CDH10, CDH11, CDK4, CDK5RAP2,
CENPC, CENPE, CENPL, CENPQ, CENPU, CENPW, CEP135, CEP162, CEP290, CEP295, CEP350, CEP43, CEP44, CEP68, CEP78, CERT1, CES3, CFAP58, CGGBP1, CHAMP1, CHD8, CHD9, CHMP4B, CHURC1, CHURC1-FNTB,
CIB4, CIPC, CIRSR, CISD2, CITED2, CLCC1, CLCN6, CLDN4, CLDN6, CLDND1, CLEC16A, CLEC1A, CLEC3A, CLGN, CLK2, CLNS1A, CLTB, CLTC, CLU, CLYBL, CNIH4, CNKSR1, CNNM2, CNTLN, COA3,
COA4, COG3, COL4A5, COMMD2, COMMD3, COMMD3-BMI1, COMMD4, COMMD9, COPS7B, COQ8B, COX16, COX17, COX18, COX5A, COX7A2, CPEB3, CPNE1, CPNE4, CPSF1, CPSF7, CRBN, CRCP, CREBL2, CREM, CRIPTO,
CRISPLD1, CRLF3, CRYBB2P1, CRYBG1, CSNK1A1, CSRNP2, CSRP2, CT45A3, CT45A5, CT62, CTDSPL2, CTNNA1, CTNNB1, CTSC, CTU1, CTU2, CWF19L1, CXCL2, CXXC4, CYB561A3, CYB5R4, CYBRD1, CYP26A1, CYP2U1, CYP7B1,
CYTOR, DAB1, DARS1, DARS2, DBF4, DBI, DBT, DCP1A, DCTN6, DCUN1D5, DDR2, DDX18, DDX19A, DDX46, DDX51, DEF8, DFFA, DHDDS, DHRS13, DHX15, DHX29, DHX40, DIAPH1, DLD, DLG3,
DMAP1, DMTF1, DNA2, DNAAF11, DNAH14, DNAH6, DNAI4, DNAJB12, DNAJB2, DNAJB5, DNAJB9, DNAJC1, DNAJC10, DNAJC11, DNAJC17, DNAJC6, DNAJC9, DNLZ, DNMT3A, DOLK, DPAGT1, DPH1, DPP9, DPPA2, DPPA4,
DPY19L4, DR1, DRAP1, DRG2, DSTYK, DTNA, DTWD1, DTWD2, DUSP1, DUSP12, DUSP26, DUSP5, DXO, DYM, DYNC1I2, DYNC2I1, DYNC2I2, DYNLL1, DYNLT2, E2F6, E4F1, EDC3, EDEM2, EEF1A1, EEF2K,
EFCAB10, EFTUD2, EHD3, EI24, EID1, EID2, EIF2B1, EIF2B2, EIF2B3, EIF2B4, EIF2D, EIF2S2, EIF3D, EIF3G, EIF3M, EIF4A2, EIF4A3, EIF4B, EIF4E2, EIF4G2, EIF5, ELAVL4, ELOB, ELOVL6, ELP2,
EMC1, EMC3, ENOSF1, ENTR1, ENTREP1, ENY2, EPB41L2, EPCAM, EPHA2, EPHA3, EPS8, EPS8L1, ERLEC1, ERLIN2, ERMP1, ETNK1, EXD2, EXOC2, EXOG, EXOSC4, EXOSC6, EXT1, F11R, FAABTP, FABP5P3,
FAHD1, FAM111A, FAM114A2, FAM131A, FAM133B, FAM13B, FAM167A, FAM225A, FAM225B, FAM47E-STBD1, FAM76B, FAN1, FANCC, FANCD2, FANCF, FARS2, FASTKD1, FAU, FBLN7, FBXO22, FBXO31, FBXO38, FCHO2, FEM1A, FEM1B,
FEM1C, FFAR4, FGD4, FGD6, FGF14-IT1, FGFR1, FGFR4, FIBP, FIGN, FIGNL1, FITM2, FKBP9, FLII, FLT3LG, FLYWCH1, FNDC3B, FNTA, FOXM1, FOXRED2, FRA10AC1, FRAT1, FREM2, FRMD7, FRS3, FTO,
FUCA2, FUNDC1, FUT9, FXR1, FXR2, FYTTD1, FZD1, FZD2, GADD45A, GALNT14, GAR1, GART, GAS2L1, GATAD1, GATC, GBA1, GCAT, GCNT2, GDPD2, GEMIN5, GEMIN8P4, GGACT, GGCX, GHITM, GIN1,
GINS1, GINS3, GLRA1, GNAL, GNG3, GOLGA1, GOLGA8B, GOPC, GOT1L1, GOT2, GPATCH4, GPR160, GPR37, GPR39, GPS2, GPX8, GRAMD1C, GRHPR, GRIP1, GRM3, GRN, GRSF1, GSS, GSTA4, GSTCD,
GTF2H2, GTF2H2B, GTF2H2C, GTF2H3, GTF3C3, GTPBP3, GXYLT1, GYPC, H2AC18, H2AC19, H2AJ, H2AZ1, H2BC6, H2BC9, H3C11, H3C6, H4C15, H4C4, H4C6, H4C8, H4C9, HACE1, HAGH, HARBI1, HAT1,
HAUS2, HBS1L, HCFC1R1, HDAC11, HDDC3, HEATR1, HELQ, HEMK1, HEMK2, HERC3, HES1, HES4, HEXA, HIF1AN, HINT3, HIRIP3, HIVEP2, HLCS, HMGCLL1, HMGN3, HMGXB3, HNRNPH3, HOMER1, HOXD8, HPS4,
HSBP1L1, HSD17B14, HSDL2, HSF2BP, HSP90AB1, HSPA14, HSPA2, HSPE1, HSPE1-MOB4, HTATIP2, HTR3B, HYDIN, IARS1, IBA57, IDH3A, IDH3B, IER2, IFITM2, IFITM3, IFNAR1, IFRD1, IFRD2, IFT20, IFT38, IFT56,
IFT70A, IKZF3, IL17C, IL23A, ILK, IMP4, IMPACT, INO80E, INPP5B, INTS10, INTS12, INTS4, INTS8, INTU, IPPK, IQCH, IQGAP2, IRAK3, IRF2BPL, IRF9, ISCA1, ISY1, ISY1-RAB43, ITGA1, ITGAV,
ITGB1, ITGB4, IWS1, JADE1, JAKMIP2, JDP2, JMJD1C, JMJD4, JPX, KANK3, KANSL3, KAT6A, KBTBD6, KBTBD7, KBTBD8, KCNC2, KCND2, KCNF1, KCNH1, KCNJ6, KCNS2, KCTD12, KCTD18, KCTD21, KCTD3,
KDM1A, KDM3B, KDM4C, KDM5A, KIF14, KIF20B, KIF22, KIF23, KIF3A, KIFBP, KLHDC3, KLHDC7A, KLHL12, KLHL7, KLK5, KLLN, KNL1, KPNA3, KPNA4, KPNB1, KRT19, KYAT3, L1TD1, LACTB2, LAMC2,
LAMC3, LAMP1, LAMTOR2, LAP3, LARS1, LATS2, LCMT2, LDB1, LEMD2, LEMD3, LEO1, LHX2, LINC00479, LMAN2, LMOD1, LOXL1, LOXL3, LPAR1, LRATD2, LRP2, LRRC1, LRRC15, LRRC40, LRRC41, LRRC57,
LRRC59, LRRC71, LRRIQ1, LRRTM3, LRSAM1, LSM10, LSM11, LYPLAL1, LYSMD1, MAD2L1BP, MADD, MAGEF1, MAK16, MAMDC2, MAML3, MAN1B1, MAN2C1, MAP1LC3B, MAP3K13, MAP3K20, MAP3K4, MAP3K8, MAPK6, MAPKBP1, MAPT,
MARCHF3, MARCHF5, MARCHF6, MARCHF7, MARF1, MARS1, MAT2A, MATK, MATN3, MAX, MBD5, MBIP, MCCC1, MCM10, MCM5, MDC1, MDM2, MDN1, MECR, MED18, MED21, MED22, MED23, MED25, MEF2A,
MELTF, METAP1D, METAP2, METTL1, METTL2B, METTL4, METTL9, MFAP3, MFGE8, MFSD11, MIEF2, MIER1, MINDY2, MIPEP, MIR100HG, MIR128-2, MIR130B, MIR138-1, MIR1538, MIR1908, MIR2277, MIR3175, MIR3180-3, MIR3917, MIR636,
MIS18BP1, MKRN2, MKX, MLLT10, MLLT11, MMADHC, MMP10, MMP19, MMUT, MND1, MOB3A, MOGAT1, MORC3, MPHOSPH10, MPHOSPH6, MRM2, MRPL1, MRPL12, MRPL13, MRPL17, MRPL19, MRPL23, MRPL3, MRPL4, MRPL44,
MRPL45, MRPL45P2, MRPL47, MRPL49, MRPL53, MRPL58, MRPS14, MRPS15, MRPS17, MRPS18C, MRPS23, MRPS24, MRPS31, MRPS35, MRTO4, MSH2, MSRB3, MTBP, MTERF4, MTF2, MTFR2, MTHFD2, MTHFR, MTIF2, MTIF3,
MTMR2, MTREX, MXI1, MYCBP2, MYH7B, MYL12A, MZT1, N4BP3, NAA20, NAALAD2, NABP1, NABP2, NAE1, NAF1, NAPA, NAT10, NCAM1, NCAM2, NCBP2, NCEH1, NCK1, NCKIPSD, NDC1, NDC80, NDFIP2,
NDN, NDUFA10, NDUFA13, NDUFA5, NDUFA6, NDUFAB1, NDUFB2, NDUFB5, NDUFB6, NDUFS6, NDUFV2, NECAP2, NECTIN2, NEK5, NELFA, NEUROD1, NEXN, NFAT5, NFIA, NFX1, NFYB, NHLRC1, NIPBL, NKAIN2, NKTR,
NLRP14, NME1, NME1-NME2, NOB1, NOC4L, NOL11, NOL7, NOLC1, NOP10, NOP56, NOTCH2NLA, NPC2, NPRL3, NR2C1, NR4A3, NRF1, NSG2, NSL1, NSMCE4A, NSUN5, NSUN5P1, NSUN5P2, NSUN7, NTHL1, NUAK2,
NUDT1, NUDT6, NUDT7, NUF2, NUFIP1, NUP107, NUP160, NUP188, NUP50, NUP54, NUS1, NUTF2, NXF1, OBI1, ODAD4, ODF2L, OGDH, OGT, OLA1, OLFML3, OLMALINC, OMA1, OPA1, ORMDL3, OSBPL1A,
OTUB2, OXR1, P4HTM, PANX1, PARD6A, PARG, PARK7, PARL, PARN, PARP2, PARP3, PARVA, PATL1, PAWR, PAXBP1-AS1, PBK, PCDH9, PCDHA12, PCF11, PCGF6, PCLO, PCM1, PCP4, PCSK5, PCYT1A,
PDCD10, PDCD6, PDE8A, PDIA4, PDSS2, PDXDC1, PEBP1, PELP1, PEPD, PES1, PEX3, PGAM1, PGBD2, PGM3, PGPEP1, PGS1, PHF12, PHF21A, PHLDA3, PHLPP1, PHYH, PIDD1, PIGG, PIGL, PIGM,
PIK3R3, PILRB, PIP4K2B, PIP4P2, PIP5KL1, PIPOX, PIR, PKM, PKN3, PLA2R1, PLAAT1, PLCXD1, PLEKHA8, PLEKHJ1, PLEKHM3, PLPBP, PLPP6, PLS1, PMM2, PMPCA, PNPT1, POC1A, POFUT3, POGZ, POLE,
POLE3, POLH, POLI, POLK, POLR1F, POLR1H, POLR2A, POLR2C, POLR2E, POLR2J, POLR2J3, POLR3B, POLR3H, POM121, POMZP3, POR, POT1, PPA2, PPCDC, PPFIBP1, PPIH, PPIP5K1, PPM1K, PPP1CC, PPP1R15A,
PPP1R3A, PPP1R7, PPP2R2A, PPP2R5B, PPP3CB, PRDM5, PREPL, PRKAB2, PRKCSH, PRKDC, PRKN, PRMT2, PRMT5, PRMT9, PRPF19, PRPF38B, PRPF40A, PRPF6, PRPS1, PRPSAP2, PRSS22, PRSS50, PRXL2B, PSMC5, PSMD6,
PSPH, PTCD2, PTDSS2, PTEN, PTGR2, PTK2B, PTPDC1, PTPN13, PTPN23, PTPN4, PTPRK, PTPRR, PUM1, PUM3, PURPL, PVR, PXMP2, PXT1, PYGO2, PYROXD2, QDPR, QPRT, QRSL1, QTRT2, R3HCC1,
RAB1A, RAB21, RAB28, RAB30, RAB6B, RABEP1, RACK1, RAD18, RAD23A, RAD23B, RAD51AP1, RAD51C, RAD51D, RAD9B, RAF1, RAI14, RANBP2, RANBP3, RAP2B, RASL10B, RBBP4, RBM12, RBM15B, RBM17, RBM18,
RBM22, RBM25, RBM26-AS1, RBM28, RBM39, RBM45, RBM47, RBM48, RBM8A, RBMXL1, RBPJ, RCC1, RCE1, RCHY1, RDH13, RDH14, REL, RELA, RELB, RELT, REPS1, REXO4, RFC1, RFC2, RFT1,
RGL2, RGMB, RGS5, RGS9, RHOD, RIF1, RIOK3, RMND1, RMRP, RNASEK, RND3, RNF130, RNF166, RNF207, RNF216, RNF220, RNF43, RNF44, RNGTT, RNU11, RNU4ATAC, RNU6ATAC, RPAP1, RPGR, RPL12,
RPL13, RPL22, RPL26L1, RPL29, RPL3, RPL31, RPL32, RPL35A, RPL36, RPL38, RPL5, RPL7A, RPP14, RPP40, RPPH1, RPRM, RPS12, RPS15, RPS20, RPS27L, RPS3, RPS3A, RPS7, RPSA2, RPUSD3,
RRM1, RRP15, RRP1B, RRP8, RSAD1, RSBN1, RSPH3, RSRC1, RSRC2, RTN3, RTN4IP1, RTN4R, RWDD1, S100A13, SAAL1, SACM1L, SAFB, SAFB2, SALL4, SAMD4A, SAP30BP, SAR1B, SART3, SASS6, SAT2,
SAV1, SCAF11, SCAF8, SCAMP3, SCAMP5, SCAND3, SCAP, SCARNA2, SCG3, SCG5, SCNM1, SCRN3, SDAD1, SDC2, SDHD, SEC14L1, SEC22B, SEC23IP, SEC62, SECISBP2L, SEM1, SEMA3C, SEMA4A, SEMA6A, SEPTIN10,
SEPTIN11, SEPTIN2, SERP1, SERPINE1, SERTM1, SET, SETD4, SF3A3, SF3B1, SF3B5, SFR1, SGMS1, SH3TC2, SHF, SINHCAF, SIPA1, SIRT2, SIRT6, SIX5, SKP2, SLC11A2, SLC12A4, SLC15A4, SLC16A5, SLC22A8,
SLC25A12, SLC25A13, SLC25A3, SLC25A36, SLC25A40, SLC25A51, SLC30A5, SLC34A2, SLC35A3, SLC35B2, SLC37A2, SLC37A4, SLC38A6, SLC38A9, SLC39A13, SLC39A6, SLC3A2, SLC48A1, SLC4A2, SLC60A2, SLC6A12, SLC6A15, SLC9B1, SLTM, SLX1B,
SMAP1, SMARCC1, SMG5, SMNDC1, SMPDL3B, SNAPC5, SND1-IT1, SNF8, SNHG1, SNHG11, SNHG12, SNHG20, SNHG3, SNORD104, SNORD74, SNRNP70, SNRPA1, SNRPE, SNRPG, SNRPN, SNX10, SNX11, SNX17, SNX18, SNX5,
SOD3, SON, SORL1, SOX14, SOX2-OT, SP5, SPAG16, SPAG17, SPAG8, SPARC, SPATA24, SPG11, SPRYD7, SRBD1, SRP9, SRPRA, SRRD, SRRM3, SRSF11, SRSF3, SRSF5, SSBP1, SSBP2, SSNA1, SSR3,
SSR4P1, SSU72, ST6GAL2, ST6GALNAC3, ST7-AS1, STAG1, STAG3, STAT1, STEAP1, STEAP2, STIM2, STIP1, STOM, STOML1, STX16, STX16-NPEPL1, STX18, STX18-AS1, STXBP3, STYK1, SURF6, SUZ12, SVEP1, SWAP70, SYCE3,
SYDE1, SYMPK, SYNDIG1, SYNGR2, SYNJ1, SYNJ2BP, SYNJ2BP-COX16, SYNPO2, SYP, TAF11, TAFA4, TAGLN, TATDN3, TBC1D12, TBC1D13, TBC1D15, TBC1D19, TBCE, TBL3, TCEANC2, TCF12, TCN2, TCTN3, TDRD7, TEAD1,
TEAD3, TEK, TEKTL1, TERF2, TET1, TEX10, TEX261, TFAP2A, TFAP4, TFG, TGIF2, THAP5, THAP6, THBS1, THSD1P1, THUMPD1, THUMPD2, TIGD1, TIGD6, TIMM10B, TIMM23, TIMM8B, TIPARP, TK1, TM2D3,
TM7SF2, TM9SF1, TMC7, TMEM106C, TMEM116, TMEM128, TMEM135, TMEM14C, TMEM167B, TMEM183A, TMEM183BP, TMEM186, TMEM192, TMEM222, TMEM39A, TMEM59, TMEM63C, TMEM68, TMEM79, TMEM88, TMF1, TMT1B, TMTC3, TNFAIP1, TNFRSF21,
TNNC1, TOB2, TOMM20, TOMM20L, TOMM22, TOMM34, TOP2B, TOP3B, TOR2A, TPD52L1, TPD52L2, TPK1, TPM1, TPP2, TRAF6, TRAM1, TRAPPC6B, TRIAP1, TRIM33, TRIM35, TRIM36, TRIM37, TRIM52, TRIP6, TRMT1,
TRMT10C, TRMT11, TRMT2A, TRMT44, TRMT61B, TRMU, TRNAU1AP, TRUB1, TSC2, TSEN2, TSEN54, TSFM, TSGA10IP, TSN, TSPAN19, TSPAN4, TTC14, TTC27, TTC32, TTC33, TTC9B, TTLL4, TUBE1, TUBG2, TUBGCP3,
TULP3, TUT1, TVP23B, TXN2, TXNDC11, TXNRD1, U2AF1, U2SURP, UBALD1, UBAP2L, UBE2A, UBE2F, UBE2F-SCLY, UBE2L3, UBE2N, UBE2O, UBE2V1, UBE2W, UBE3D, UBE4A, UBXN4, UEVLD, UFL1, UIMC1, ULK4,
UNK, UPK1B, UPK3B, UQCRFS1, UROS, USP15, USP20, USP30, USP44, USP8, USPL1, UTP14A, UTP23, UTP3, VAMP4, VAPA, VASP, VCL, VIRMA, VKORC1, VPS13A, VPS26C, VPS28, VPS33B, VPS36,
VPS37B, VPS37D, VTA1, VTN, VTRNA2-1, WASF1, WASH5P, WASHC2C, WASL, WBP11, WBP4, WDFY1, WDR31, WDR41, WDR43, WDR48, WDR53, WDR54, WDR70, WDR81, WFDC21P, WIPF2, WRNIP1, WSCD2, WTAP,
XKR7, XKR9, XPO1, XPO5, XRCC5, XTBD1, YBEY, YEATS4, YKT6, YTHDC1, ZBED11, ZBED5, ZBTB11, ZBTB40, ZBTB6, ZC3H10, ZC3H11A, ZC3H6, ZCCHC4, ZCCHC8, ZCCHC9, ZFP36L1, ZFR2, ZIC1, ZMPSTE24,
ZMYM6, ZNF106, ZNF12, ZNF132, ZNF148, ZNF16, ZNF169, ZNF174, ZNF221, ZNF226, ZNF230, ZNF234, ZNF251, ZNF252P, ZNF271P, ZNF286B, ZNF292, ZNF30, ZNF324B, ZNF335, ZNF34, ZNF354A, ZNF384, ZNF391, ZNF408,
ZNF417, ZNF432, ZNF461, ZNF474, ZNF490, ZNF497, ZNF502, ZNF527, ZNF542P, ZNF564, ZNF569, ZNF577, ZNF589, ZNF622, ZNF625, ZNF625-ZNF20, ZNF69, ZNF695, ZNF696, ZNF76, ZNF763, ZNF767P, ZNF770, ZNG1A, ZNG1C,
ZNG1E, ZNHIT6, ZNRD2, ZSCAN20, ZSCAN25, ZSCAN30, ZSCAN9, ZSWIM7
